# Familial Exudative Vitreoretinopathy

Organism: Homo sapiens
Source: Harmonizome dataset DisGeNET Gene-Disease Associations
Set type: disease
Association: gene-disease associations curated from genetic association studies
Measurement: genetic association by data aggregation from genome-wide association and other genetic association studies

Genes (19):
- JAG1 (jagged canonical Notch ligand 1)
- VEGFA (vascular endothelial growth factor A)
- TSPAN12 (tetraspanin 12)
- STK39 (serine/threonine kinase 39)
- ILK (integrin linked kinase)
- CTNNB1 (catenin beta 1)
- LRP5 (LDL receptor related protein 5)
- NDP (norrin cystine knot growth factor NDP)
- RCBTB1 (RCC1 and BTB domain containing protein 1)
- PRSS23 (serine protease 23)
- FZD4 (frizzled class receptor 4)
- FZD5 (frizzled class receptor 5)
- KIF11 (kinesin family member 11)
- OPN1LW (opsin 1, long wave sensitive)
- MAOA (monoamine oxidase A)
- ABCA4 (ATP binding cassette subfamily A member 4)
- FZD1 (frizzled class receptor 1)
- ZNF408 (zinc finger protein 408)
- PLXNA2 (plexin A2)

Link: https://www.disgenet.org/browser/0/1/0/C0339539
